Set: fulvestrant
Species: Homo sapiens
Database: Harmonizome dataset CTD Gene-Chemical Interactions
Link: http://ctdbase.org/detail.go?type=chem&acc=C070081
Set type: chemical
Association: gene-chemical associations by manual literature curation
Measurement: association by literature curation

Genes (158):
ABCB1, ABCC2, ABCG2, AGER, AGR2, AHR, AKT1, ALPL, APP, AR, ARID1A, ARTN, BAD, BAX, BCL2, BCL2L1, C3, CAPN1, CASP3, CAV1, CCL2, CCN3, CCNA1, CCNA2, CCND1,
CDC25B, CDH1, CDK2, CDK4, CDK6, CDKN1A, CDKN1B, CGA, CHEK2, CREBBP, CTSB, CXCL1, CXCL12, CXCL2, CYCS, CYP11A1, CYP19A1, CYP1A1, CYP1B1, DEK, EGF, EGFR, EGR1, ESR1, ESR2,
ESRRA, F11R, FABP4, FASN, FGF2, FKBPL, FOXM1, FSHB, GCH1, GH1, GLB1, GNAQ, GNRH1, GPER1, GRIN1, GRIN2B, GSK3B, GZMB, H2AX, HMOX1, HSP90AA1, HSP90B1, HSPA5, ICAM1, IGF1R,
IGF2, IGF2R, IL17A, IL1A, IL1B, IL6, INSR, IRS1, ITGB1, KCNMA1, KLF4, KLK3, KRT18, KRT8, MAPK1, MAPK3, MAPT, MKI67, MMP1, MMP2, MMP9, MPO, MTOR, MYC, MYH10,
MYOG, NCOA1, NCOA2, NCOA3, NCOR1, NCOR2, NFE2L2, NMNAT1, NOS2, NOS3, NPPA, NR1I2, OCLN, PDGFRA, PGR, PLAUR, PLK1, POMC, PPARG, PPARGC1A, PRF1, PRL, PSEN1, PTEN, PTGS2,
PTK2, PTTG1, RB1, RCOR1, RELA, S100G, SIN3B, SIRT1, SLC1A2, SLC2A4, SMAD3, SMARCA4, SMARCB1, SMARCC1, SMARCC2, SOD2, SP1, SP3, SRC, STUB1, TACC1, TFF1, TFPI, TGFB1, TIMP2,
TNF, TP53, TRPV1, TSC22D3, VCAM1, VDR, VEGFA, WT1
